abnormal gallbladder morphology
Mus musculus (genes given as human orthologs), Harmonizome dataset MPO Gene-Phenotype Associations

A structural anomaly of the gallbladder. (Human Phenotype Ontology, HP_0012437)

Link: http://www.informatics.jax.org/searches/Phat.cgi?id=MP:0005084
Set type: phenotype
Association: gene-phenotype associations from phenotyping studies of knockout mice
Measurement: association by various assays depending on phenotype

Genes (19):
- HLX (H2.0 like homeobox)
- NR1H4 (nuclear receptor subfamily 1 group H member 4)
- NPC1L1 (NPC1 like intracellular cholesterol transporter 1)
- SOX7 (SRY-box transcription factor 7)
- GPBAR1 (G protein-coupled bile acid receptor 1)
- ONECUT1 (one cut homeobox 1)
- CHUK (component of inhibitor of nuclear factor kappa B kinase complex)
- CCKAR (cholecystokinin A receptor)
- HES1 (hes family bHLH transcription factor 1)
- VTI1B (vesicle transport through interaction with t-SNAREs 1B)
- BICC1 (BicC family RNA binding protein 1)
- SIK3 (SIK family kinase 3)
- GUCY1B1 (guanylate cyclase 1 soluble subunit beta 1)
- KLB (klotho beta)
- ARL3 (ARF like GTPase 3)
- THBS1 (thrombospondin 1)
- FREM1 (FRAS1 related extracellular matrix 1)
- PKHD1 (PKHD1 ciliary IPT domain containing fibrocystin/polyductin)
- CFTR (CF transmembrane conductance regulator)
